microRNA set: GO0032227 negative regulation of synaptic transmission dopaminergic
Species: Homo sapiens
Database: miEAA, miRWalk GO mature

microRNAs (22):
hsa-miR-652-3p hsa-miR-128-3p hsa-miR-181a-5p hsa-miR-26b-5p hsa-miR-744-5p hsa-miR-320a-3p hsa-miR-1908-5p hsa-miR-16-5p hsa-miR-17-5p hsa-miR-132-3p hsa-let-7a-5p hsa-miR-335-5p hsa-miR-99a-5p hsa-miR-124-3p hsa-miR-100-5p hsa-miR-101-3p hsa-miR-137-3p hsa-miR-296-3p hsa-miR-143-3p hsa-let-7b-5p hsa-let-7c-5p hsa-miR-3934-5p
